Organism: Homo sapiens
Source: Enrichr library DisGeNET
Set type: genes associated with a disease
Resource: https://www.disgenet.org

Genes (22):
- NDUFA2 (NADH:ubiquinone oxidoreductase subunit A2)
- NDUFAF6 (NADH:ubiquinone oxidoreductase complex assembly factor 6)
- KRT18 (keratin 18)
- NDUFA12 (NADH:ubiquinone oxidoreductase subunit A12)
- ACADL (acyl-CoA dehydrogenase long chain)
- NDUFS8 (NADH:ubiquinone oxidoreductase core subunit S8)
- SDHA (succinate dehydrogenase complex flavoprotein subunit A)
- CNR2 (cannabinoid receptor 2)
- SURF1 (SURF1 cytochrome c oxidase assembly factor)
- TNFSF10 (TNF superfamily member 10)
- BCS1L (BCS1 ubiquinol-cytochrome c reductase complex chaperone)
- NDUFS3 (NADH:ubiquinone oxidoreductase core subunit S3)
- DGUOK (deoxyguanosine kinase)
- NDUFA9 (NADH:ubiquinone oxidoreductase subunit A9)
- ACADVL (acyl-CoA dehydrogenase very long chain)
- FOXRED1 (FAD dependent oxidoreductase domain containing 1)
- COX10 (cytochrome c oxidase assembly factor heme A:farnesyltransferase COX10)
- NDUFAF2 (NADH:ubiquinone oxidoreductase complex assembly factor 2)
- NDUFS4 (NADH:ubiquinone oxidoreductase subunit S4)
- COX15 (cytochrome c oxidase assembly factor COX15)
- NDUFA10 (NADH:ubiquinone oxidoreductase subunit A10)
- NDUFS7 (NADH:ubiquinone oxidoreductase core subunit S7)

Gene list: Hepatocellular necrosis
